GO term: female meiosis II
Species: Mus musculus
Database: Gene Ontology annotations
Description: The cell cycle process in which the second meiotic division occurs in the female germline.
Identifier: GO:0007147
Synonyms: female meiosis II nuclear division
Parent terms: is a meiosis II; is a female meiotic nuclear division
Aspect: biological process
Evidence codes: IMP mutant phenotype

Genes annotated directly (2):
- Dazl (deleted in azoospermia-like): acts upstream of or within, IMP (occurs in secondary oocyte) PMID:21460039
- Mastl (microtubule associated serine/threonine kinase-like): acts upstream of or within, IMP PMID:25246615
